Organism: Homo sapiens
Source: Enrichr library GO Molecular Function 2026
Set type: genes annotated to a Gene Ontology molecular function
Resource: http://www.geneontology.org/

Genes (88):
GPRC5C, MOB3A, GPRC5B, SOCS3, HEXIM1, DUSP19, CXCL10, MOB1B, PRKAG2, ANKRD54, PRKAR2B, RGCC, CDKN1B, GMFG, NOLC1, RHEB, MOB3C, GPRC5D, SH3BP5, PRKAG3, PARVA, KIDINS220, MAPK8IP1, TTN, APC,
TAOK3, SNCA, DUS2, FAF1, STK11, TRIB1, WNK1, DAXX, SPRY1, AKT1S1, GSKIP, WNT11, SPRY2, ATG13, ANKLE2, MOB3B, RPTOR, MAPK8IP2, PAK1IP1, QARS1, MAP2K1, CDKN1A, SPRY3, SPRY4, MAP3K20,
EPO, PDE8A, MT3, SH3BP5L, NCKAP1L, PRKAR2A, STRADA, GCN1, SMCR8, DBF4B, MOB1A, MARK2, DNAJC3, PRKAG1, GMFB, NPM1, MADD, TRIB3, YWHAB, PPP1R1B, RPLP1, NEK9, PRKAR1B, CSNK2B, MBIP,
ITPRIP, NCK1, DEPTOR, MOB2, CAB39, SPDYA, SOCS1, GPRC5A, AGAP2, CDK5R1, PRKRIP1, PRKAR1A, INSR

Gene set: Protein Kinase Regulator Activity (GO:0019887)
